Organism: Mus musculus
Source: Rat Genome Database disease ontology annotations
Evidence codes: IAGP association of genotype and phenotype; ISO sequence orthology

Genes annotated directly (1):
- Tcap (titin-cap): IAGP from MouseDO; ISO from CTD; ISO from OMIM; 1 more

Disease: autosomal recessive limb-girdle muscular dystrophy type 2G
An autosomal recessive limb-girdle muscular dystrophy that has material basis in mutation in the gene encoding telethonin (TCAP).
Identifier: DOID:0110281
Synonyms: LGMD2G; limb-girdle muscular dystrophy due to telethonin deficiency; muscular dystrophy, limb-girdle, type 2G
Parent terms: is a autosomal recessive limb-girdle muscular dystrophy
